Organism: Homo sapiens
Source: KEA3, GTEx.coexp library
Content: genes co-expressed with the kinase across GTEx samples

Co-expressed genes (300):
ACADL, ACAN, ACTA2, ACTN4, ADARB1, ADIRF, ADRA1B, ADRA2C, AEBP2, AFF4, AKT3, AMIGO2, ANKRD6, ANTXR1, APLP2, ARHGEF17, ARL1, ARMCX2, ATL3, ATP10A, ATP10D, ATP6AP2, ATP8B2, ATRX, B3GNT9,
BBS7, BCAM, BDP1, BGN, BMPR1A, BTBD7, C12orf75, C1QTNF2, C1QTNF7, C5orf24, CABIN1, CACTIN-AS1, CALHM5, CASC18, CASP12, CCN3, CDC50B, CDH13, CDR2, CFAP97, CHM, CHSY3, CLN5, CNNM2, CNTN4,
CNTN4-AS2, COL14A1, COL18A1, COL8A1, COL8A2, CPED1, CPLANE1, CPQ, CREB3L2, CRISPLD1, CRLF1, CSPG4, CSRP2, CTBP2, DACT3, DSTN, EFEMP1, EOLA1-DT, EOLA2-DT, ESD, ESYT2, EXT1, FBLIM1, FBLN7, FBXL2,
FBXO16, FBXW8, FGF13-AS1, FGF14, FHL5, FLNA, FMOD, FOXC1, FOXC2, FOXL1, FRZB, FTX, FUBP3, FZD1, GDF7, GLS, GLT8D2, GOLGA8Q, GOLGA8R, GPR107, GPR20, GPR21, GPR63, GULP1, HAUS7,
HCCAT5, HDX, HECTD2, HEY2, HTR1B, ID2, ID3, ID4, IFT25, IFT81, IGF1R, IGFBP7, IGFBPL1, IGSF9B, IPO8, IPO9, ITGA10, ITGA11, ITGA3, ITGA8, ITGA9, ITGB3, ITGBL1, ITPR1, JAK2,
KANSL1L, KCNA5, KCNK15, KCTD10, KIAA1671, KLHL26, KMT2A, LDLRAD2, LDOC1, LETR1, LGR6, LINC00310, LINC00670, LINC01139, LINC01278, LINC01449, LINC01450, LINC01600, LINC01611, LINC02102, LINC02398, LINC02523, LINC02544, LINC02614, LINC02817,
LMOD1, LOXL1-AS1, LTBP1, LTBP2, LTBP3, LURAP1, MAGED2, MAMDC2-AS1, MAN2B2, MANEA-DT, MBTPS1, MCAM, METTL24, MFGE8, MIB1, MIPOL1, MIR100HG, MPPED2-AS1, MRAP2, MSANTD2, MSC-AS1, MYEF2, MYO1D, NAV2, NBEAL1,
NME7, NOTCH3, NOX4, NPNT, NTF3, NTRK3, NXNL2, NXPH3, OCA2, OMD, P3H3, PABPC5, PARM1, PAWR, PCDH7, PCDHB10, PCDHB11, PCDHB18P, PCDHB6, PCDHB7, PCDHB9, PDGFC, PGF, PHC1, PITPNB,
PKD2, PLA2R1, PLCE1, PLD5, PLS3, PLXNA3, PPIEL, PPIP5K2, PPP1R14A, PRDM16, PRDM6, PRELP, PRKG1, PRPF40B, PXDC1, RAB23, RALGAPA1, RASL12, RCAN2, RGS5, RNF139-DT, RNF180, ROCK1, ROR1, RSF1,
SARM1, SBDSP1, SCUBE3, SDC2, SEC24B-AS1, SEC31A, SGIP1, SLC17A5, SLC25A34-AS1, SMAD7, SMAD9, SMIM10, SNURF, SORBS2, SOST, SPEN, SPIN1, SSR4P1, ST6GAL2, ST7, ST7-AS1, STK38L, STXBP4, SULF1, SUSD5,
TAGLN, TASP1, TBCK, TBX18, TBXA2R, THRB, TMED4, TMEM181, TMEM263, TMEM267, TMEM47, TMEM8B, TMSB15B, TNFRSF11B, TNS1, TPH1, TRABD2B, TTC8, TWSG1, TXNDC15, UBP1, UGDH-AS1, UGGT2, UNC5C, USP27X-DT,
USP35, VAMP4, VGLL4, WASL, WDR19, WTIP, WWP2, WWTR1-AS1, XPA, YAP1, ZBED8, ZFAND1, ZFHX3, ZNF10, ZNF148, ZNF250, ZNF362, ZNF439, ZNF512, ZNF585B, ZNF618, ZNF704, ZNF790-AS1, ZNF793, ZRANB2

Kinase: RPS6KA6 (ribosomal protein S6 kinase A6)
